# lens disease

Organism: Saccharomyces cerevisiae S288C
Source: Alliance of Genome Resources disease annotations
Evidence codes: IEA electronic annotation

An eye disease that affects the lens of the eye, which is the transparent disc that focuses light to the photosensors in the back of the eye.

Associated genes (1):
- FKH1 (forkhead family transcription factor FKH1): implicated via orthology, IEA based on FOXE3 (Hsa)

Further genes annotated to more specific terms (65):
- HST1 (histone deacetylase HST1)
- DFG10 (putative polyprenol reductase)
- MCH4 (Mch4p)
- ERG7 (lanosterol synthase ERG7)
- GAL7 (UDP-glucose:hexose-1-phosphate uridylyltransferase)
- DAK1 (dihydroxyacetone kinase)
- ERG9 (bifunctional farnesyl-diphosphate farnesyltransferase/squalene synthase)
- OGG1 (8-oxoguanine glycosylase OGG1)
- SHE4 (She4p)
- ERV1 (flavin-linked sulfhydryl oxidase)
- MCH2 (Mch2p)
- NOP10 (snoRNP complex protein NOP10)
- HSF1 (stress-responsive transcription factor HSF1)
- SIR2 (NAD-dependent histone deacetylase SIR2)
- CCS1 (copper chaperone CCS1)
- CIN4 (Arf family GTPase CIN4)
- MCH5 (riboflavin transporter)
- HSP78 (chaperone ATPase HSP78)
- VVS1 (Vvs1p)
- HEH2 (Heh2p)
- CYS3 (cystathionine gamma-lyase CYS3)
- GTT2 (glutathione transferase GTT2)
- STE7 (mitogen-activated protein kinase kinase STE7)
- GCY1 (glycerol 2-dehydrogenase (NADP(+)) GCY1)
- YJR096W (aldo-keto reductase superfamily protein)
- SSA1 (Hsp70 family ATPase SSA1)
- MET13 (methylenetetrahydrofolate reductase (NAD(P)H) MET13)
- GYP8 (GTPase-activating protein GYP8)
- SOR1 (L-iditol 2-dehydrogenase SOR1)
- YPR1 (trifunctional aldehyde reductase/carbonyl reductase (NADPH)/glucose 1-dehydrogenase (NADP(+)) YPR1)
- TEL1 (DNA-binding protein kinase TEL1)
- CTA1 (catalase A)
- SSA2 (Hsp70 family chaperone SSA2)
- YHP1 (Yhp1p)
- ARA1 (D-arabinose 1-dehydrogenase (NAD(P)(+)) ARA1)
- ESBP6 (Esbp6p)
- AQY1 (Aqy1p)
- SIL1 (Sil1p)
- PET9 (ADP/ATP carrier protein PET9)
- HSP104 (chaperone ATPase HSP104)
- CBF5 (pseudouridine synthase CBF5)
- CTT1 (catalase T)
- SOR2 (L-iditol 2-dehydrogenase SOR2)
- MET12 (methylenetetrahydrofolate reductase (NAD(P)H) MET12)
- GSH1 (glutamate--cysteine ligase)
- PRO2 (glutamate-5-semialdehyde dehydrogenase)
- SSA4 (Hsp70 family chaperone SSA4)
- YLL053C (uncharacterized protein)
- YBR220C (uncharacterized protein)
- ZWF1 (glucose-6-phosphate dehydrogenase)
- CAB1 (pantothenate kinase)
- DAK2 (dihydroxyacetone kinase)
- PBS2 (mitogen-activated protein kinase kinase PBS2)
- RAD3 (TFIIH/NER complex ATP-dependent 5'-3' DNA helicase subunit RAD3)
- GLR1 (glutathione-disulfide reductase GLR1)
- XYL2 (D-xylulose reductase XYL2)
- VPS73 (putative sugar transporter)
- RAD10 (DNA repair protein RAD10)
- SNF7 (ESCRT-III subunit protein SNF7)
- SSA3 (Hsp70 family ATPase SSA3)
- FCP1 (protein serine/threonine phosphatase)
- YBR219C (uncharacterized protein)
- SOD1 (superoxide dismutase SOD1)
- CDC24 (Rho family guanine nucleotide exchange factor CDC24)
- SRC1 (Src1p)

Identifier: DOID:110
Synonyms: lens diseases
Parent terms: is a eye disease
Child terms with annotated genes: cataract (66); Aphakia (1)
